# KYSE70 OESOPHAGUS TenPx18

Organism: Homo sapiens
Source: Enrichr library CCLE Proteomics 2020
Set type: proteins with high abundance in a cell line or tissue by mass spectrometry
Resource: https://portals.broadinstitute.org/ccle

Genes (865):
CENPP, ZNF609, CDC42SE1, GTF2H1, SRRT, GTF2H2, RBM10, ACTR5, TOPORS, SRSF5, POM121C, SON, SETD1A, DSG3, MORC4, ANKRD18B, RBM17, ZNF507, RNPS1, NCOA6, RESF1, ZFR, RBBP4, WIZ, HNRNPH2,
DDA1, CACNB2, EPC1, ZNF746, PARS2, POLR2J, TXNL4A, ZC3H13, TSPAN7, YPEL5, RNF40, PRR12, NXT2, PSIP1, ARHGAP21, EP300, SAP18, RBM41, TRIB3, IKZF5, CSTF1, MIB1, SF3B6, CCAR1, LSM2,
SCAF4, MED11, TAF5L, BRD10, MED8, RNPC3, ZMYND8, SMU1, GATAD2B, ANGEL2, VPS72, PHF5A, SMN1, NSMCE1, ZBTB1, TUBGCP5, CTNNBL1, SPOUT1, THRAP3, SMNDC1, NONO, JADE2, MRPL17, FGD5, RBM25,
RLF, ZNF836, ZNF317, CBX6, S100A2, CELF1, ZCCHC8, ZZZ3, NOL8, AAAS, ZC3H18, HIC2, HOXC12, CWC15, DDX3X, PWP1, NYNRIN, YEATS4, CNTRL, TAF8, TP53, TAF9B, RNF20, RRP9, POLR2G,
CHAF1A, CBLL1, WDR18, PDSS1, THOC7, GSTM2, ZNF335, KATNIP, NRCAM, TCOF1, MIER2, PHRF1, KIAA0319, RBM3, IWS1, ZNF358, MGME1, NIP7, MYBL2, ZNF691, ZBTB2, TADA2A, ISCA1, FANCG, RRP15,
AFF4, CNEP1R1, CPSF2, MPPED2, LSM10, SCAF1, CENATAC, RANBP9, NUP153, ZCCHC10, SYF2, TRIM28, WDR12, AATF, ISY1, THNSL1, GLE1, PQBP1, SFPQ, SPEN, CLP1, RSRC1, ZC3H14, PRPF40A, UBL5,
RHBDD3, NCOR1, PMPCA, NOS1, CHERP, ARGLU1, NVL, NOL11, PRPF19, THOC1, RETREG1, TCERG1, AP3B2, KCTD1, SOX2, ZBTB7A, SNAPC3, RERE, MRPL1, INIP, USF2, LIN54, CIBAR1, ARID4A, MLLT1,
BUD13, FAT2, HDAC1, TAF15, SYBU, PACSIN3, RBM22, ANAPC16, PHF12, NFE2L2, WTAP, ZRSR2, CPSF7, RBBP5, PAGR1, MRRF, U2SURP, BCORL1, SNRPA1, ZCRB1, HPCAL4, CDK5RAP2, MYO18B, RBM33, SETD2,
MED25, GATAD2A, ARVCF, RAB18, HOMEZ, ZFP64, CIC, AKAP8L, THAP11, NUP214, TERF2IP, PSMA1, ZC3H10, BCL7A, TENM2, STEEP1, TCF20, BCL7B, SFSWAP, RBM7, NCBP3, MBD3, NRF1, KAT6A, HNRNPK,
ASH2L, LTF, IK, RSBN1, MED26, CDC5L, CREB5, METAP1, ADISSP, LSM6, HNRNPAB, NCOA5, MED10, POLR2K, OFD1, MSL3, SPIN2B, POLR2H, ASXL2, SNRPA, LSG1, INTS11, NSMCE4A, EXOSC9, MBD6,
SFMBT1, CEP68, TNFSF9, ZNF143, HNRNPA1, KIF18B, ZMYM2, SART1, SRSF4, SNIP1, TPR, SRRM1, EAPP, STX17, PARN, KCNH1, CROCC, ARID4B, ZNF280D, MED20, ZNF747, COL17A1, LRFN1, ZNF592, MLLT10,
PAX6, GRPEL2, SF3A2, YEATS2, SRC, NAA38, ENDOG, SNW1, SAP30L, TARDBP, HNRNPDL, PDGFA, SRSF3, ANAPC10, DDX39A, SAP30BP, BCAS2, COQ3, TBL1X, RBM27, NADK2, ZNF207, CORO1C, NSD3, EHMT1,
DGKD, PRP4K, C1orf35, BCAM, IDH3A, NKAP, ZSCAN29, RBM14, PELP1, SKIC8, RNF2, SNRPD2, ACIN1, ZKSCAN5, KDM2B, ABRAXAS1, DGCR6L, PHF13, ZMAT2, MRPL24, FBRS, DGKH, C5orf24, DDX46, FXR1,
SLX9, ITPKC, GPATCH8, KLHL7, PEX14, PDCD7, SLTM, KANSL1, ELAVL1, EZH2, ABCG1, RAD51D, WDR82, CACUL1, CSTF2, N4BP2L2, RMND5A, ING4, RAD52, PRPF38A, SRRM2, CPSF4, ZNF655, FZD4, CDK12,
SCAF8, MED1, ATPAF1, PNISR, RPS6KC1, NUDT21, WDR33, MPHOSPH6, CENPK, RAI1, MAX, APC2, JUN, NXT1, DGCR8, DDX41, MSANTD3, SRSF10, THOC6, RPRD2, UTP18, MFAP1, SPOP, PHF10, DSN1,
CDK13, DNTTIP2, PSMC3, SRSF9, NUP42, NHP2, CDC40, RBM15B, HTATSF1, NFRKB, BRMS1L, LAMP3, SAA2, TFDP2, NUP58, POLR2E, HSPA9, ELF4, SNU13, INTS14, EXOSC6, SPINDOC, RBM26, EXOSC5, MED17,
NFKBIL1, ZNF460, SMG5, RBM12B, CDK11A, CCDC86, ZNF346, NUP50, ISL2, INTS13, NPAT, NUDT14, ATF3, NSRP1, TAF6, TAFAZZIN, ZDHHC6, SUDS3, ZNF326, GCLC, CLASRP, BRCA1, SF3B4, CBY1, CDK2AP1,
PPIL1, GPATCH1, PRR14L, POLR1F, PPHLN1, SUGP1, EXOSC7, ATXN7L3, KANSL3, FYN, RAD21, SNRNP27, MNAT1, EMSY, BCLAF1, USP28, RBM6, GPKOW, GPS2, MRPL43, RBM4, SLC47A1, MRPL28, PRPF4, PSMC6,
PHF3, INO80D, DDX51, NSMCE2, MIS18A, VSNL1, HMGXB4, SAFB, PCF11, RBAK, BRD3, SGF29, SLX4, HNRNPC, NPM1, PSMD14, JAG2, ARL14EP, WAPL, RAB7B, SNRNP48, MRPL45, TOR3A, PPP1CB, VEZF1,
BOD1L1, RBM39, SLU7, GTF2I, JMJD1C, EHMT2, DNAH6, ZBTB33, MBIP, ERH, SRSF1, CAAP1, MICALL1, MAD1L1, EMG1, RBFOX2, SOX1, HNRNPH3, CXXC1, NEMP1, ZNF418, PHF23, ENY2, ZFP91, NDUFAF8,
ZNF316, U2AF2, BAG4, ZKSCAN8, IDH3B, SOX6, SMC3, NUMA1, ZC3H11A, LEMD3, MATR3, SP1, GPN2, LRIF1, ALDH3A2, ADRM1, HSPH1, BRMS1, PPP1CC, TP63, LAS1L, SIRT6, DDX39B, RBM42, USP13,
ARL15, SCAF11, CR1, NFIB, PSMC5, PEMT, GOT2, TAF5, SEC13, RAB36, ZFX, MAP3K10, RCC1, TAF4, ARID2, NUP35, SSBP3, SENP1, PHF21A, RBM15, BCLAF3, WDR74, DAZAP1, HCFC1, CCNK,
MED28, CENPT, RCOR1, ATF4, CIZ1, NUP43, TFE3, WDR26, SNRPC, SUPT5H, WBP11, ADGRL3, MSANTD4, SNRPF, INO80C, DEAF1, RHOU, NUP98, TAF7, MIER1, KIAA1958, HNRNPH1, UBN2, INTS9, MED15,
ERC1, TSSC4, SAP30, LMNB1, C12orf43, PAXBP1, BUB3, NR0B1, WAC, CDC26, SUPT20H, SMPD3, WDR5B, EFNB2, FAM76B, SF3A1, NR2C2, ZNHIT3, SNRNP70, ATXN1L, RBBP7, PHF20L1, ZC3HC1, ZNF644, NRG1,
CDKN3, NSMCE3, WDR5, NUP88, TEF, PPIG, KCTD21, CSTF2T, CTR9, DDX5, CCDC12, SAFB2, PTPRZ1, CHAF1B, L3MBTL3, HMG20A, EFCAB5, PNN, PPP4R2, LRRK2, MED22, USP42, EXOSC8, SHROOM4, TOMM22,
ZCCHC7, PHF14, TRA2B, ZKSCAN3, POLR2C, KMT2B, LEO1, TRIM27, EXOSC4, EZH1, RSBN1L, SREK1, RBM45, FSAF1, MED4, CDK11B, SP2, SLIT2, SRSF6, TBP, ALAS1, BANP, BRD7, TP73, POLR2L,
REST, RBMX2, PLRG1, BMAL1, SKIL, RBM19, DAB1, ZBTB21, PRDM16, MIIP, ZC3H4, SNRPG, CASZ1, PHF20, TMEM184C, ZNF740, SETD1B, SEH1L, SNRPB, DDX23, PSPC1, MNT, HNRNPR, RADX, HBP1,
ACTL6A, ESCO1, NUP54, MAK16, ZBTB14, ALDH1L2, QSER1, CSNK2B, MTERF2, ATXN1, ICAM5, DAXX, DHX34, MED6, ZFP1, YLPM1, GBP6, SRSF11, RBBP8, IFRD1, FBXW4, LRP4, FBH1, ZNF384, TENM4,
CDCA7L, EED, HMBOX1, TNRC18, CEP120, RAE1, KANSL2, CBX1, TIMM44, DDX42, PSMC4, TADA1, PKNOX1, TOX4, DGLUCY, PHC3, ABCB5, DLL1, ENOSF1, ATF7IP, SMARCC2, MAD2L1BP, MKLN1, NUP62, SMCHD1,
FUS, NFYC, FIP1L1, JAG1, BRD4, ZC3H8, MCOLN3, RSF1, RALY, ZNF687, UCHL5, AOAH, ATRX, EXOSC1, TRIT1, FUBP3, MED19, DNLZ, JADE3, TRAPPC2, SMC6, ADAMTS12, TAF11, HNRNPA2B1, PUF60,
ESF1, AKAP8, DIDO1, FRMD4B, EXOSC3, KRI1, UIMC1, TAF9, POLR1G, SF3A3, RBM4B, PABPN1, TASP1, NFIC, MSL1, SMC1A, B3GALNT2, NUP133, NCAPH2, RBM5, NOLC1, WDR89, KMT2E, SIRT3, MRPS25,
ICE1, U2AF1, PRPF31, FAM193A, ADNP, INO80E, THAP1, WASF1, NR2C1, NUP37, LONP2, CRYAB, UTP14A, NFIL3, CDPF1, ZBTB17, POLR1C, TIAL1, SNAPC2, CHAMP1, VIPR1, PPIE, ESRRB, TBL1XR1, SAP130,
TADA3, POLR1H, STON2, SUV39H1, RBM8A, SFMBT2, PAF1, MSL2, LMNB2, C1orf174, GID8, BRD8, BAP1, SMARCE1, DNAL4, ZNF148, EXOSC2, ZNF318, ATXN7, YES1, EOLA2, FLYWCH1, ZNF319, RNF169, SIX4,
CDYL, CTCF, BCL2L2, SF3B3, ZBTB35, DDX17, PSMC1, ING3, FNBP4, CENPS, NKTR, ZNF280C, THOC3, MEGF9, MPHOSPH10, SUPT6H, PPP1R10, HNRNPM, DCAF13, SF3B2, SRSF7, PSMC2, LUC7L3, RFX7, ZMAT5,
SNRNP40, SP3, HNRNPA3, MED29, TTC14, TAF12, AEBP2, ANKRD11, AXIN1, ING1, RCOR3, BBX, SP4, CPSF6, HNRNPL
